Gene list: POLR2A kidney mm9
Species: Mus musculus
Database: Enrichr library ENCODE TF ChIP-seq 2015
Set type: target genes near binding peaks of a transcription factor in ChIP experiments
Resource: http://genome.ucsc.edu/ENCODE/downloads.html

Genes (2000):
Cdk5rap3, Atp5f1b, Cirbp, Rnf122, Zfp322a, Elk1, Kctd18, Ptms, Nat8f1, Zfp688, Tmem179b, Mtpap, Tbc1d4, 4632428C04Rik, Khnyn, Nit2, Mrfap1, Ogt, Snai1, Zscan12, Scaf4, Eef1e1, Gdpgp1, Robo4, Psme3,
Mrpl49, Flvcr1, Sumo2, Kat2a, Ints4, Unc5b, Hmox1, H4c14, Zbtb49, Cnpy2, Xdh, Sord, Ppia, Zfr, C330018D20Rik, Cubn, Map2k1, Parp14, Znhit2, Klf15, Mterf4, Sh3bgrl, Top2b, Rpsa, Mcat, Slc5a3,
Grwd1, Polg2, Cebpa, Gjb2, Gclc, Slc15a4, Ppme1, Pam16, Supt6, Lemd3, Ift46, H2-D1, Mrpl32, Atg3, 2310057M21Rik, Gak, Fbxl12, Pex13, Cyp2u1, Slc35e3, Pitpnc1, Tgoln2, H2az1, Spcs2, Septin11,
Creg1, Tmem94, Camk1, Fga, Cdk10, Wdfy3, Dctn3, Rpl32, Eef1akmt1, Plcl1, Mlxip, Rpl11, Dglucy, Plxdc2, Ube2g2, Zfp36l2, Tfb1m, Slc16a5, Hspa8, Itpr1, Mtln, Ifitm2, Itgb1bp1, Herc6, Vps37c,
Med15, Rps6, Mrps35, Psmg1, 1300002E11Rik, Arg2, Mettl22, Magee1, Ralgapa1, Sanbr, Cdo1, Ambra1, Psmd4, Npc1, Rasa2, Gipc1, Lasp1, Tmt1b, Wdr26, Pcgf6, Impact, Prox1, Rpl7, Nfatc2ip, Fxr2,
Ggps1, Capza2, Pacc1, Isyna1, Agps, Atp5mj, Dnajc22, Arel1, Cldn3, Mycbp2, Kat8, Cops5, H3c1, Gosr1, Fbxl6, Calcrl, Slc7a5, Pard3, Mettl9, Usp53, Epg5, Atp11b, Foxred1, St7l, Fadd,
Cox6a1, Thoc2, Cep20, Bbs7, Tra2b, Cpt1b, Mcu, Tmem214, Gemin7, Gdf15, Osgin1, Med12, Acadvl, Zc3h8, Tm7sf2, Sesn2, Adam10, Fkbp4, Gja4, Socs1, Epn2, Sf1, Echs1, Lancl1, Btg1,
Boc, Pcyox1l, Cdca4, Snai2, Mvk, Pgls, Pawr, Lpin1, Ndufs3, Castor1, Ube2n, Afg2b, Acbd4, Zfp746, Rpl39, Pttg1, Pllp, Pygm, Dym, Bub3, Zswim6, Prxl2a, 3110040N11Rik, Anks4b, Tle3,
Gm15471, Ppm1h, Asnsd1, Carhsp1, BC051226, Fam114a2, Nr1d1, Nhlrc3, Pdgfa, Aoah, Cabyr, Foxi1, Sox18, Fcer1g, Prpf40a, Sumo1, Churc1, Adrb2, Acot3, Esrra, Ube2a, Atox1, Susd2, Amotl2, Snhg15,
Tlnrd1, Eif3b, Orai1, Sub1, Pex14, Rabl6, 2900060B14Rik, Aldh6a1, MARC2, Hmgb3, Cst3, Mrps6, Cdkn2aip, Dusp6, Med4, Sh3bgrl2, Lurap1l, Lonrf3, Lgr4, Uba2, Lhx1, Smim8, Ier5l, Glis2, Plxna2,
Pmaip1, Pnkp, Rabif, Senp3, Hsd17b11, Cdr2l, Tcea1, Lipt2, 1700007L15Rik, Galnt11, H2ac21, Stard4, Ppdpf, Ssr2, Crk, Wbp2, Bud31, Senp5, Ngf, Rpf2, Ces1f, Slc16a4, Kdelr1, Pdia6, Ppcdc,
Scfd2, Chfr, Zfp169, Zfp661, Gadd45a, Hspa1a, Nprl3, Cyp2j5, Setdb1, Tk1, Snrnp200, Hs6st1, Sult1a1, Anapc1, Nop58, H2bc14, Ppp1r7, Ubap2l, Vps4a, Fkbp3, H2-K2, Gpr146, Xpa, H4c1, Npat,
Lemd2, Ndufa10, Emc4, Plgrkt, Kpnb1, Zmat2, Mrm3, 1110059G10Rik, Nup98, 5031434O11Rik, Traf5, Twsg1, Pxmp4, Trub2, Pole4, Tasp1, Polr3c, Ubiad1, H2ac25, Pisd, Hadhb, Oplah, Pfkp, Rpl34-ps1, Capza1,
Acot12, H2bc4, Rab26os, Wdr48, Gpatch1, Sucnr1, Sema6a, F8a, Srp14, Fabp5, Prob1, Actn4, Ormdl2, Gstp1, Dnajb6, Ccdc90b, Dennd6a, Ctsl, Pigq, Asb3, Glo1, Clic4, Mef2d, Nit1, 9330151L19Rik,
Fdx1, Fkbp15, Slc9a8, Gphr, Man2c1, Sprtn, Sucla2, Marchf2, 3300002I08Rik, Plk4, Ier2, Hsf1, Wdr74, Zc3h11a, Mlec, Moap1, Dmac1, Insig1, Plk2, Cul1, Arl4d, Tor1b, Crebzf, Pes1, Ddx52,
Sirt7, Supt5, Myl9, Hmgxb3, Mrpl35, Fbxo21, Gramd2b, Atp6v1b1, Arc, Prodh, Pofut4, H4c16, Rsrp1, Med20, Eif4g2, Rnf34, Rnf169, Sema7a, Acot2, Slc3a1, Kdm2a, Kdm3a, Ifrd2, Ccdc68, Anxa2, Rint1,
Ppp2r5d, Zfp382, Rex1bd, Gatd3a, Irf3, Ssh3, Hira, Pth1r, Asf1a, Coa3, Phf8, Kcnj16, Gbf1, Gab1, Fggy, Pigu, Tpm1, Tm2d1, Mturn, Mep1a, Klhl11, Gabarapl2, Mib1, Ube2h, H1f3,
Fkbpl, Slc2a8, Tacstd2, Sephs2, Bcs1l, Slc9a1, Fam174a, Tcf25, Ubr3, Taf15, Mospd1, Ceacam1, Slc25a5, Gm6644, Gadd45b, Orai3, Naprt, Gm10052, Umps, Csrp2, Atg4d, Sap18b, Nthl1, Atp6v1e1, Zfp81,
Rbak, Tmem260, Zcrb1, Ttpal, Nop10, Prrc2c, Pdha1, Yme1l1, Fam110c, Pikfyve, Yju2b, Abcc2, Glul, Map2k4, Ern1, Ep400, D030056L22Rik, Heca, Wdr44, Pxdc1, Ttc1, Srsf2, Aco1, Akap8l, Nup155,
Tmem223, Atraid, Dusp23, Itm2b, Med21, Tma7, Kif1b, Ddx19a, Tbc1d32, Tgm1, Zdhhc4, Jup, Phtf1os, Bnip3l, Cad, Enox2, Agpat3, Gstz1, Bid, Fktn, Fbf1, Coq5, Bltp3a, Zfp11, Mtg2,
Paf1, Smarca2, Tmbim4, Ptma, Nopchap1, Eif3g, Vps33a, Slc7a6os, Bpnt2, Rfwd3, Gnb2, Sertad1, Elf3, Stk24, Snhg5, Tradd, Iqce, Spty2d1, Castor2, Dvl2, Smg8, Tfdp2, Prdx1, Mir5122, Tomm7,
Mrpl2, Id3, Suv39h1, Paqr7, Zhx3, Slain1, Cavin1, Atf6, Hsp90b1, Kng2, Zwint, Ppt2, Ttc3, Slc16a1, Uty, Sigmar1, Irf8, Gm4952, Irf2bp1, Psmb4, Osbpl3, Galnt18, Cyc1, Sertad2, Anapc4,
Foxc1, N4bp2l2, Cdnf, Orc5, Gtf2b, Dhps, Srpk2, Ahcy, Trim47, Ppil3, Psmb6, Camta2, Slc49a4, Ndufab1, Ankrd37, Zc3h13, Tbl2, Iars2, Eral1, Myh9, Epb41l4aos, Slc25a42, Csgalnact2, BC026585, Tmed9,
Dido1, Mrpl57, Pgrmc1, Gatm, Slc30a5, 4632427E13Rik, 2610035D17Rik, Rrp15, Med27, Sco1, Arcn1, Zfp871, Tubgcp6, Nceh1, Wdr53, Nap1l4, Carf, Txndc16, Fundc1, Polr2m, Snrnp27, Abca13, Bco2, Tctn3, Trappc2b,
Slc12a2, Slc30a1, Apeh, Derl1, Pmepa1, Snx18, Utp25, Slco3a1, 5730455P16Rik, Cox17, Zdhhc20, Caskin2, Hdhd5, Gde1, Senp2, Map3k2, Tlcd4, Hsbp1, Mrps12, Gnpnat1, Mafb, Ganab, Cfh, Fcf1, Defb1,
Mir21a, Actr5, Pcdh19, Ndufb10, Ube2d3, Pde7b, Tent5c, Mmgt1, Dnaja4, Smarcb1, Rpl7a, Emc2, Hes1, Nabp2, Parm1, Cse1l, Ap3m1, Pfdn1, Nes, H1f4, Degs1, Rassf3, Naxe, Prelid2, Ccnd2,
Pskh1, Gemin4, Cdr2, Nmrk1, 1110038B12Rik, S100a1, Bbs4, Ssr3, Gm15441, Arhgap26, Glg1, Eprs1, C2cd4b, Pfdn2, Pdss1, Pias4, Ccnh, Slc25a1, Zfp36l1, Picalm, Abi3bp, H3f3b, Ctsd, Lyn, Oaf,
Ap5s1, Cstf2, Tpcn1, BC037034, Rpl23a, Actn1, Hnrnph3, Cdc42ep4, Sbds, Nup50, Tmx4, Brd1, Cox18, Tor1aip1, Mzt2, Fam161b, Whrn, Usp40, Mrpl42, Atp5pd, Zfp467, Irgm1, Lims2, Acsm3, B2m,
Coa8, Wdr7, Nsfl1c, Ldaf1, Nfx1, Clrn3, Rnd3, Tspan31, 9230114K14Rik, Ap1s2, Calm1, Scoc, Hsd17b12, Rasl11b, Mdh2, Kcnq1ot1, Lrig1, Cd24a, Ulk2, Tmem116, Lypla1, Rnf149, Rpl12, Rpp25l, Dennd11,
Leng8, Ppan, Fam151a, Gnl3l, Pttg1ip, Uso1, Ugt3a2, Tmed4, Psmf1, Dcxr, Eif2b1, Hsp90ab1, Mir320, Ecm1, Sec63, Clns1a, H1f2, Cby1, Amd2, Ccdc9, Zbed5-ps, Cs, Mettl28, Cebpd, Smchd1,
Urm1, Ttll4, Exoc4, F420014N23Rik, Nudt16l1, Tspan14, Arl8a, Tbc1d10a, Ldah, Lgals9, Vezt, Ndufb6, Rfxap, Med7, Phlda2, Spin4, Abcc6, Ints2, Specc1, Dnttip2, St13, Tcn2, Zfp879, Fkbp7, Gosr2,
Dnajc16, Lsm2, Fra10ac1, Bambi, Rida, Rev3l, Lrp2, Miso1, Siae, Fam89b, Tbca, Ubqln2, Mpv17, Pard6a, Gtpbp8, Cklf, Ahcyl1, Cyp4f13, Fmn1, Poldip2, Taf4b, Utp11, Sumf1, Brpf3, Rpl7l1,
Idh3b, Gtf3c1, Stard7, STXBP3A, Slirp, Tmod3, Erg28, Plekhf2, Rptor, Fn3k, Plin3, Eid2, Topors, Aadat, Fam228b, Apob, Ahsa2, Treh, Sdhc, Ackr3, Pdcd2l, Ctns, Pnpla3, Stat2, Scyl2,
Ube2g1, Ivd, Rps6ka5, Amd1, 5430416N02Rik, Slc1a1, Rpl18a, R3hdm4, Ddx3x, Zbtb43, Mrpl13, Oas1b, Aif1l, Erf, Tubb2a, Bscl2, Rps10, Baz1a, Mplkip, Eps15l1, Sfxn4, Mylip, Pom121, Zyg11b, Arhgap10,
Rps28, Ccar2, Rbm4, Atp5mc3, Mpzl3, 6230400D17Rik, Zmat1, Dgkq, Cyp1b1, Tdrkh, Babam2, Sdr39u1, Cth, Taf6, Ccn1, Nt5c, 4933406C10Rik, Ubb, Eed, Vps13a, Zranb2, Pkhd1, Ilf2, Ankrd54, Gemin2,
Myg1, H4c2, Phf6, Jkamp, Ddit3, Slc29a3, Slc35a1, H2ac13, Epha2, Apc, Mideas, Tfcp2l1, Dolpp1, H3c10, Pi4kb, Depp1, Rps13, Rhov, Marchf7, Abt1, Kctd5, Fxyd2, Mir484, Ifrd1, Por,
Scrn3, Lrp10, Rpusd3, Atp2a2, Prorsd1, Trp53rkb, Cfap68, Flt1, Cog3, Rad1, Sertad3, Pbld1, Nt5c3b, Cdh1, Paip2b, Gm5069, Pmm2, Gnpda2, Nr1h2, Lbh, Zfp1, Smad1, 2510002D24Rik, Rrn3, Bloc1s3,
Spp1, G3bp1, Rassf5, Cavin3, Actr1b, Chaserr, Ythdf1, Atp5mk, Parp4, Notch2, Sap30bp, Gripap1, Stag1, Klhl36, Marchf5, Zfp945, Haao, Paip2, Llph, Cmah, Cops6, Mfsd2a, 4933405D12Rik, Dera, Enpp3,
Cct6a, Elmo3, Usp5, Gfod1, Lamtor3, Ube4b, Cxxc1, Nop53, Terf1, Sem1, Srsf3, Mlycd, 5730408K05Rik, Kpna4, Nnt, Cfap298, Kantr, Gpx8, Atp6v1g3, Aldh3a2, Uqcrfs1, Abtb2, Prr15l, Rab43, Proz,
Nkap, Pax8, Stoml2, Rhob, Ppp1r13b, Trps1, Epb41l4a, Atp6v0c, U2af1, Atat1, Aass, Brms1l, Tmem129, Nfkbil1, Noazfp, Ublcp1, Cyp27b1, Hcfc1r1, Sptlc2, Muc1, Lsm14b, Atg4b, Rpl13a, Tspan15, Eif2d,
Gadd45gip1, Polr2g, Pbdc1, Rpl35, Slc25a3, Kcnk5, Gmppb, Emc6, Lsm7, Mpv17l2, Ccdc148, Pex11g, Ccdc43, Dcps, Htra1, Ier3, Slfn5, Ndst2, Plekhb2, Utp15, Col1a1, Fahd2a, Lmf1, Kyat3, Sptlc1,
Rasd1, Mdm4, Slit2, C330013E15Rik, Arglu1, Clp1, Avpi1, Lss, Entr1, Smo, Rpl22l1, Rap1a, Pm20d1, 1810012K16Rik, Acot4, Chst7, Dusp11, Garem1, Tns2, Alkbh7, Mat2a, Smc1a, Sqstm1, Cd164, Pspc1,
Zfp219, Tmem245, Coxfa4, Tcf7l2, Abcb7, Tmem209, Gucd1, Dipk2a, 2210016L21Rik, Cited2, Pml, Nuak2, BC029722, Ints6, Hccs, Gpd1, Abca1, Gcsh, Amer1, Uhrf2, Ddi2, Gm5129, Srrm2, 4930453N24Rik, Fgf1,
Mrps18a, Casp3, Brpf1, Rps27, Sgcb, Pcyt2, Snhg6, Lyrm9, Midn, Cdk2ap2, Ubfd1, Lmbrd1, Col4a5, Osr2, Rhoa, Tbp, Ggct, Haus1, Jak2, Rcn2, Mrpl36, Zfp369, Zfp696, Zfp93, Etnk1,
Tjp1, Rpe, Qpctl, Bphl, Prxl2b, Tmem186, Spink1, Ets1, Micu1, Mettl21a, Ppp1r1a, Zfp324, Lrrc8d, Tnfaip2, Cd93, Creb3l2, Coq3, Ndufb8, Zfp830, Bloc1s4, Ube2b, Zfp185, Acad10, Egr1, H1f1,
Clec2d, App, Polr2k, Cpne3, 3110045C21Rik, Prkab1, Hmgb1, Mob1a, Spr, Eaf1, Higd2a, Mir1932, Nfib, Zfp235, Ovca2, Sh2b3, Snhg17, Rps12, Nufip2, Letm2, Irx1, Fam117b, Zfp809, Dhrs11, Tnks,
Cog7, Mfsd1, Vps72, Nck1, Dxz4, Cyp51, Hycc1, Cbx8, Brd3, Mcrip2, Cfdp1, Tepsin, Rps6kb1, Sirt1, H4c4, Ctnnd1, Rab23, Diaph1, Spryd4, Anks3, Gyg1, Slc46a3, Ces2h, 4930461G14Rik, Mia2,
Dnajb4, Zfp266, Pctp, Parp2, Coro7, Polr3e, 4930404I05Rik, Gpt2, Gprasp1, Tpd52l2, Tnfrsf1b, AI314180, Icosl, Fbh1, Plcb1, Gca, Pabpc1, Stt3b, Evpl, Rpap1, Arl6ip5, Dync2li1, Apbb3, Cda, Tmx2,
Mapk1ip1l, Pgbd1, Ahsa1, Nrarp, Wasf2, Vcp, Ttc19, Fam219b, Tsfm, Large2, Ing1, Adm, Rpl9, Gjb1, Ccdc97, Zfp263, Eif4g3, C1d, Mark3, Sirt4, Pex1, H2-T22, Chm, 4933421O10Rik, Scnn1a,
Eps8l2, Amn, Zfp622, Phaf1, AV039307, Gpatch8, Tigar, Fnbp1l, Rnf10, Zfp747l1, Utp4, Snhg16, Cox19, Pias1, Rpl6, Gm15408, Mir5130, Vegfa, Misp, Csrnp2, Gata2, Rtl8b, Acat1, Slc22a2, Sepsecs,
Gpatch3, Pak2, Clec2h, Copb2, 0610005C13Rik, Nkiras2, Slc38a2, Tmem128, Enc1, Aldh8a1, Rpl37a, Psmc5, Hsd17b8, Cwc25, Atg2b, Ercc6, Zscan26, Rlim, Cdc23, Rps20, Stx7, Smim5, Tcf15, Unc50, Hdac1,
Arfgef2, Edrf1, Ezh2, Ccnl1, Smdt1, Rbis, Srek1ip1, Nat8f5, Rnd1, Thap7, Ighmbp2, Trappc6b, Pcmtd2, Acaa2, Tmem106b, Piezo1, 2310061I04Rik, Cox7a2l, BC016423, Hddc3, Pdlim7, Zfp994, Ifi30, Fastkd3, Hnrnpa1,
Wnk1, Pprc1, Pcna, Fabp4, Dlst, Ppp4r3a, Dusp14, Snrpb, Slbp, Ramacl, Dzip3, Rars1, Smim14, Krt8, Zfp747, Ezr, Mknk1, Clk4, Synj2bp, Far1, Dnajc19, Frmd6, Hif1an, Whamm, Hirip3,
Zc3hc1, Eps8l1, Marveld1, Taf5, Rpp21, Uap1l1, Zswim3, Plekhg1, Mlx, Abraxas1, Dus1l, Serpinf2, Slc47a1, Usp39, Snx27, Fzd7, Fbrsl1, C130060C02Rik, Gpr137, Usp16, Gprasp3, Prelid1, Derl2, Slc60a2-ps2, Keg1,
Rac1, Zfp229, Slfn2, C530005A16Rik, Rps27rt, Sox7, Ppp4r2, Rdh16, Marchf6, Tent5b, Mrpl44, Kiz, Rabepk, Tmt1a, Ndufa8, Slc23a1, Tiparp, Mtcp1, Sidt2, Aifm1, Psmd10, Sumf2, Paqr8, Enpp6, F11r,
Prps2, Usp15, Hspa5, Pmpca, Gas5, Cmbl, Adamts5, Adamts1, Rbm12b2, Etfb, Parail, Klf5, Snrpc, Pcsk5, Slc39a6, Mob2, Asap2, Dcun1d5, Zfp35, Eci1, Lgals4, Zup1, Epha4, Ints5, Gtf3c3, Dgat2,
Nudt21, Notch1, Wsb1, Cyp2e1, Armh3, H3c11, Tmie, Ppm1l, Slc13a1, Id2, Exosc10, Slc5a12, Eif2ak3, Mpv17l, Lipa, Map3k6, Alg3, Them7, Magoh, Pdzd11, Irf7, Phospho2, Fcsk, Bloc1s1, Plvap,
Tuba4a, Thnsl2, Slc41a1, Psma7, Cd320, Daglb, Rsad2, Mettl16, Arrdc3, Tnks2, Hs3st3b1, Manbal, Haghl, Klf10, Tmem252, Rrp36, Osbpl8, Nabp1, Fis1, Polr1f, Slc25a34, Pitrm1, Pde7a, Sac3d1, Gm12669,
Ncoa5, Rnu11, Peli1, Eeig1, Etohd2, Mrps5, Stxbp5l, Becn1, Rps21, Stard5, Kcne4, Tec, Echdc3, Tead1, Tmem161a, Sap18, Slc25a4, Tgfbr1, Yap1, Sgk2, Mff, Clasrp, Cachd1, Bbx, Snhg12,
Samtor, Kdm1a, Terc, Il4ra, Spsb1, Rps18, Spata13, Nubpl, Paqr5, Aldh1l1, Prorp, Gm2518, Tubgcp3, Rmnd5b, Zfp426, Iffo1, Mtx2, Slc25a12, Gnmt, Pear1, Hnf4aos, Ugt2b38, Wdr6, C130074G19Rik, Pqbp1,
Tmem207, 6330418K02Rik, Bola1, Rab10, Bahcc1, Acaa1b, Dhx37, Pigx, Inppl1, Gm7367, Plet1, Kpna1, Vamp1, Hlf, Gng11, Naa25, Rnf168, Ift52, Ptgr3, Rras2, Atp7a, Ldhd, H2bc27, Bms1, Npr1,
Metap1, Itsn1, Ddx23, Lratd1, Ildr1, Nat8f2, Metrnl, Desi1, Psmd12, Api5, Ndufaf1, 2510039O18Rik, Lats2, Tomm34, Ddx5, Samd4, Zfp78, Lnx1, Ndor1, Ak3, Gmip, Ddx3y, Slx1b, Crot, Lfng,
Zfp507, Tbc1d8b, Mmadhc, Zfp526, Simc1, 4732416N19Rik, Rps26, Hmces, Etaa1, Rps23rg1, Gch1, Lyplal1, Mms19, Rab5b, Mtss1, Smug1, Capns1, Bag3, Sspn, Mfap1b, Vcl, 1700003G18Rik, Grsf1, Zkscan14, Naa30,
Ctdsp1, Rogdi, Endog, Vamp3, BC031181, Pdhb, Mfap1a, Cadm1, Gdap2, Vasp, Ypel5, Atrx, Msh2, Tgfbrap1, Meis1, Dbr1, Rpl36, Rnf8, Zcchc9, Chchd3, Edc4, Eif1, Tmem140, Slc5a10, Lmo7,
Znhit3, Adh1, Myl12b, Sec22b, Glrx5, Mrtfb, Rdh5, Trmt1l, Mrpl51, Pcdh17, Tubb6, Psmb3, Dtd2, Wdr70, Kansl2, Nrbp1, Zfp248, Apex1, Flrt3, Coro1b, Serpine1, Bcar3, Kmo, Mllt11, Tmem64,
Eif2s3y, Lrig2, Zfyve26, Nploc4, Ajuba, Vasn, Gas1, Pwwp3b, Atg7, Gm19710, Vcpip1, Aldh1a1, Ndfip2, Fzd5, Ckb, Snw1, Rabggtb, Klf4, Pts, Afg3l2, Aplp2, Nipsnap3b, Nudt18, Snhg8, Polr2h,
Tob1, Txndc15, Sostdc1, Nmnat1, Srgn, Sec61a2, Zfand1, Ndfip1, Zfp770, Cct7, Rnf135, Atad3a, Bpgm, G3bp2, Gls, Haus5, Cdk19, Zc3h15, Lrrc8c, Peg3, Mir106b, Arrb1, Rab21, Mansc4, Sec16a,
Fos, Fam204a, Sh3bp5l, Zfp644, Kcnj2, H4c6, Mycn, Rps9, AA543186, Pitpna, Abtb3, Frmd8, Malsu1, Slc12a1, Usp27x, Smim26, Oip5os1, Tulp3, Cisd1, Mir150, Pdcd7, Clta, Cryl1, Mrpl21, Zfp7,
Mpc1, Cutal, Ggact, Plekhf1, Aqp3, Mks1, Ripk2, Igfbp3, Thumpd1, Gem, H2bc11, Khk, Retsat, Sike1, Cdk18, Atf7ip, Hnrnpd, Ctbs, Gm10804, Sult1d1, Abraxas2, A930015D03Rik, Ext1, Zfp148, Sox4,
Grina, Glb1l2, 2410006H16Rik, Sdc4, Pcf11, 4930429F24Rik, Twf1, Ppp3cc, Ccdc198, Ntmt1, Tubb4b, Hnf1b, Aacs, Enpep, Scarf1, Nudt12, Actb, Emd, Cox7c, Hykk, Wapl, H2-L, Zfp422, Otud5, Ntn4,
Ephx1, Gm5643, Chd2, BC021891, Scfd1, Nox4, Rnf187, Arpc3, Tcim, Tmem125, Uhmk1, Rab11fip1, Smarcad1, Atp1b3, Sf3b5, Ccno, Ndufb5, Atg16l1, Col4a4, Carnmt1, Farsb, Ces2c, Coq9, Depdc7, Polr2f,
Fip1l1, Tex30, Safb2, Efnb1, Zfp458, Snap47, Mphosph6, Plekho2, Uvrag, Ubn2, Psmd6, Zfp108, Timm17a, Hsd3b2, Rack1, Cd38, Ephb3, Slc25a33, Angptl4, Taf2, Smpd2, Epn3, Ndufc1, Rpl14, BC021785,
Armc1, Anxa1, Emc7, Snhg7, Timm44, Megf9, Mgst3, H2ax, H4c3, Atp6v0c-ps2, Erp44, Pex11a, Psmb1, Ush1c, Map2k3, Snx6, Rps17, Appbp2, H2bc18, Snx30, Rpl30, Rnpc3, Smim24, Zfp292, Ephb4,
Elf1, Dexi, Frs2, Aprt, Zfp964, 2310030G06Rik, Ankrd10, Mir503hg, Ddx46, Cpm, Nudt4, Grpel1, Zfp707, Sdhaf4, 9130401M01Rik, Scaf11, 9530068E07Rik, Tsn, Eci3, Shisa5, Ghr, Cnnm1, Fam43a, Abl2, Plekha6,
Akr7a5, Lactb2, Cldn4, Slfn3, Spry1, Snora31, Marcks, Aspa, Lgmn, Tprn, Bcl2l13, Slc17a5, Mir5136, Hao2, Kdr, Ubr2, Raf1, Nsmce3, Trib1, Mlxipl, Phyhipl, Ier5, Slc16a10, Plekhh1, Atp6v0d1,
Lgals1, Nat8, Cxcr4, Crtc2, Cflar, Wrn, 4930471M09Rik, Selenos, Thbs1, Rpl34, Hint2, Mtr, Alg12, Tasor, Nlk, Napb, Prkca, Cyp27a1, Azin1, Herpud2, 6820431F20Rik, Mindy2, Caml, Mpp1, Nqo1,
Akap8, Tcp1, Rnf225, Rasip1, Hint3, Fibp, Slc6a19, Nr4a1, Mfap3, Kidins220, Phf14, Msn, Ring1, Ttc14, Exosc3, Adh5, Caap1, Stx8, Tbc1d20, Slc13a3, Id1, Nmt1, Ngrn, Trp53, 2900097C17RIK,
Isg15, Mast4, Sharpin, Dnajb9, Sos1, Gldc, Zhx2, Diaph2, Rplp2, Taf8, Gm16675, Srsf7, Marchf3, Arhgef15, Akr1c19, Parp1, Slc7a9, Atp5f1e, Glod4, Txnrd2, Ppif, Pank4, Rpl27a, Ccdc117, Efhd1,
Pim2, Ddc, Armcx5, Igfbp7, Bud13, Srsf5, Lrpap1, Ecd, Ppa1, Ppid, Rpl8, Ube2z, Eif4h, Rpn2, Copz1, Ppcs, Cdip1, Ube2v2, Nap1l1, Jpt1, Idh3a, Apmap, Cyb5a, Rtl8a, Gpi1,
Napa, Ankrd12, Cited4, Ahr, Bag5, Rab3ip, Msrb3, Dedd2, Bfar, Eef2, Fahd1, Rpl10, Oma1, Sod1, Cope, Ankrd33b, Etv5, Robo1, Llgl2, Rnf216, Lrrc47, Zfp106
